platelet-type bleeding disorder 10
Homo sapiens, Rat Genome Database disease ontology annotations

A blood platelet disease characterized by autosomal recessive inheritance of variable bleeding tendency, thrombocytopenia, giant platelets, and prolonged bleeding times that has material basis in homozygous or compound heterozygous mutation in the CD36 antigen gene on chromosome 7q21.

Identifier: DOID:0111046
Synonyms: BDPLT10; CD36 Deficiency; platelet glycoprotein IV deficiency
Parent terms: is a autosomal recessive disease; is a blood platelet disease; is a Inherited Blood Coagulation Disease
Evidence codes: EXP inferred from experiment; IAGP association of genotype and phenotype; IEP expression pattern; ISS sequence or structural similarity

Genes annotated directly (2):
- CD36 (CD36 molecule (CD36 blood group)): EXP from CTD; IAGP from ClinVar; IAGP from OMIM; 11 more
- SERPINE1 (serpin family E member 1): severity, IEP PMID:18820218
